Organism: Danio rerio
Source: ZFIN single-gene phenotypes, by affected structure or process (part 7 of 15)
Aspect: zebrafish anatomy
Further genes annotated only to more specific terms: 4075

Genes whose perturbation gives this phenotype, continued:
- hmox2b: (decreased amount) WT + CRISPR1-hmox2b + CRISPR2-hmox2b + CRISPR3-hmox2b + CRISPR4-hmox2b ZDB-PUB-210922-21
- perp: (decreased length) WT + MO1-perp ZDB-PUB-041108-3
- oxr1b: (decreased amount) oxr1b<cq207/cq207> (AB) ZDB-PUB-210611-9; (decreased amount) oxr1b<cq206/cq206> (AB) ZDB-PUB-210611-9; (absent) oxr1b<cq206/cq206> (AB) ZDB-PUB-210611-9; 1 more
- unm_tc233b: (uncoordinated) unm_tc233b<tc233b/tc233b> ZDB-PUB-970210-19
- dspa: (decreased amount) ia17Tg; ia4Tg + MO1-dspa ZDB-PUB-180310-9; (increased amount) ia48Tg + MO1-dspa ZDB-PUB-180310-9; (decreased length) dspa<sa13356/sa13356> ZDB-PUB-231207-10
- slc29a1a: (decreased amount) slc29a1a<zf3105> ZDB-PUB-190717-2; (morphology) slc29a1a<zf3105> ZDB-PUB-190717-2; (viability) slc29a1a<zf3105> ZDB-PUB-190717-2
- sass6: (chromosome increased amount) sass6<p37mfa/+> (AB/TU) ZDB-PUB-071029-7; (tetraploid) sass6<p37mfa/+> (AB/TU) ZDB-PUB-071029-7
- cdk9: (decreased amount) f1Tg + MO3-cdk9 ZDB-PUB-151107-2; (malformed) WIK + MO3-cdk9 ZDB-PUB-161008-8; (decreased amount) f1Tg + MO13-cdk9 ZDB-PUB-151107-2; 4 more
- cpsf4: (edematous) cpsf4<hi1Tg/hi1Tg> ZDB-PUB-961219-19; (lacks all parts of type pharyngeal arch 3-7 skeleton) cpsf4<hi1Tg/hi1Tg> ZDB-PUB-961219-19; (lacks parts or has fewer parts of type pharyngeal arch cartilage) cpsf4<hi1Tg/hi1Tg> ZDB-PUB-961219-19
- klf2b: (decreased amount) klf2b<fdu033/fdu033> ZDB-PUB-200422-33; (increased amount) klf2b<fdu033/fdu033> ZDB-PUB-200422-33
- zic1: (bone mineralization decreased occurrence) zf132Tg + CRISPR10-zic1 + CRISPR2-zic1 + CRISPR9-zic1 ZDB-PUB-230705-35
- nr5a1a: (decreased amount) nr5a1a<zf2083/+> (AB) ZDB-PUB-171210-6; (decreased length) nr5a1a<zf2083/+> (AB) ZDB-PUB-171210-6; (11-oxotestosterone decreased amount) nr5a1a<b1388/b1388> ZDB-PUB-210317-11; 4 more
- snx14: (fatty acid 18:1 increased amount) snx14<sa18413/sa18413> ZDB-PUB-200817-2; (fatty acid 16:0 increased amount) snx14<sa18413/sa18413> ZDB-PUB-200817-2; (glycerophospholipid increased amount) snx14<sa18413/sa18413> ZDB-PUB-200817-2; 1 more
- apol1: (decreased amount) li4Tg + MO1-apol1 ZDB-PUB-160504-7; (decreased amount) li4Tg + MO3-apol1 ZDB-PUB-160504-7; (edematous) AB/EKW + MO2-apol1 ZDB-PUB-150707-1
- jak3: (decreased amount) jak3<mdu9/mdu9> ZDB-PUB-221028-19; (absent) jak3<mdu9/mdu9> ZDB-PUB-221028-19
- cobll1a: (decreased amount) cobll1a<hn17/hn17> (TU) ZDB-PUB-240503-14; (increased amount) cobll1a<hn17/hn17> (TU) ZDB-PUB-240503-14
- slw: (lethal (sensu genetics)) slw<tl225b/tl225b> ZDB-PUB-060503-2; (decreased mobility) slw<tl225b/tl225b> ZDB-PUB-970210-34; (viability) slw<tl225b/tl225b> ZDB-PUB-970210-34
- cxxc5a: (curved ventral) s843Tg + MO4-cxxc5a ZDB-PUB-131119-23; (dead) hn1Tg + MO3-cxxc5a ZDB-PUB-160415-8; (decreased amount) AB + MO3-cxxc5a ZDB-PUB-160415-8
- sulf1: (increased amount) WT + MO4-sulf1 ZDB-PUB-190821-4
- myo1g: (decreased amount) myo1g<nce18b/nce18b> ZDB-PUB-240804-1
- ca8: (decreased length) AB/TU + CRISPR5-ca8 + CRISPR6-ca8 + CRISPR7-ca8 + CRISPR8-ca8 ZDB-PUB-240407-3; (dead) AB + MO1-ca8 + MO4-tp53 ZDB-PUB-121102-22; (dead) AB + MO1-ca8 ZDB-PUB-121102-22; 3 more
- unm_m431: (decreased length) unm_m431<m431> (AB) ZDB-PUB-060503-2; (shape) unm_m431<m431> (AB) ZDB-PUB-060503-2
- sen: (lethal (sensu genetics)) sen<tm28a/tm28a> ZDB-PUB-060503-2; (viability) sen<tm28a/tm28a> ZDB-PUB-970210-11
- mat2aa: (macromolecule methylation decreased occurrence) mat2aa<xu0364Gt/xu0364Gt> (WIK) ZDB-PUB-130110-7; (viability) mat2aa<xu0364Gt/xu0364Gt> ZDB-PUB-110523-11
- esrra: (decreased amount) AB + MO5-esrra ZDB-PUB-160226-5
- mbnl2: (decreased mobility) WT + MO4-mbnl2 ZDB-PUB-110214-19; (decreased mobility) WT + MO1-mbnl2 ZDB-PUB-110214-19; (decreased mobility) WT + MO2-mbnl2 ZDB-PUB-110214-19; 1 more
- ift38: (dead) cluap1<au5/au5> ZDB-PUB-140628-4; (shape) cluap1<hi3959aTg> ZDB-PUB-060503-2; (curved ventral) cluap1<au5/au5> ZDB-PUB-140628-4; 3 more
- eya1 (EYA transcriptional coactivator and phosphatase 1): (lethal (sensu genetics)) eya1<to15b/to15b> ZDB-PUB-060503-2; (lethal (sensu genetics)) eya1<tc257e/tc257e> ZDB-PUB-060503-2; (circling) eya1<tc257e/tc257e> ZDB-PUB-970210-20; 10 more
- vclb: (decreased life span) vclb<gd4Gt/gd4Gt> ZDB-PUB-160901-2; (decreased amount) vclb<gd4Gt/gd4Gt> ZDB-PUB-160901-2; (decreased amount) vclb<gd4Gt/+> ZDB-PUB-160901-2
- adtrp1: (increased amount) y1Tg + MO3-adtrp1 + MO4-tp53 ZDB-PUB-181221-11; (decreased amount) WT + MO1-adtrp1 ZDB-PUB-170908-11
- cmn: (decreased length) cmn<dmh16/+> ZDB-PUB-170825-12; (decreased length) cmn<dmh16/+> ZDB-PUB-200620-24
- ift70: (anterior-posterior axis curved ventral) AB/TU + MO1-ift70 ZDB-PUB-070907-22; (anterior-posterior axis curved ventral) AB/TU + MO2-ift70 ZDB-PUB-070907-22; (anterior-posterior axis curved ventral) ift70<m477/m477> (AB/TU) ZDB-PUB-070907-22; 2 more
- unm_tk259: (decreased length) unm_tk259<tk259> ZDB-PUB-060503-2; (shape) unm_tk259<tk259> ZDB-PUB-060503-2; (viability) unm_tk259<tk259/tk259> ZDB-PUB-970210-9; 3 more
- crip1: (dead) WT + MO1-crip1 ZDB-PUB-170201-10; (decreased life span) WT + MO1-crip1 ZDB-PUB-170201-10
- acvrl1 (activin A receptor like type 1): (morphology) WT + MO3-acvrl1 ZDB-PUB-140724-6; (viability) acvrl1<y6/y6> (AB) ZDB-PUB-020820-13
- usp53a: (decreased size) AB + MO2-usp53a ZDB-PUB-100105-30
- blc: (viability) blc<ts23/ts23> ZDB-PUB-970210-19; (lethal (sensu genetics)) blc<th204b/th204b> ZDB-PUB-060503-2; (lethal (sensu genetics)) blc<ts23/ts23> ZDB-PUB-060503-2; 3 more
- plcd1a: (axis curved) plcd1a<zju109Tg> ZDB-PUB-170906-6
- plrg1: (increased amount) plrg1<hi3174aTg> (AB) ZDB-PUB-180209-5; (apoptotic) WT + MO1-plrg1 + MO1-tp53 ZDB-PUB-090330-3; (shape) plrg1<hi1902Tg> ZDB-PUB-060503-2; 4 more
- erp44: (dead) WT + MO2-erp44 ZDB-PUB-141022-5
- meox1: (lethal (sensu genetics)) meox1<tm26/tm26> ZDB-PUB-060503-2; (lacks all parts of type horizontal myoseptum) meox1<tm26/tm26> ZDB-PUB-130710-127
- il10 (interleukin 10): (increased amount) il10<uu1751/uu1751> ZDB-PUB-220717-5
- hmx2 (H6 family homeobox 2): (decreased coordination) AB + MO1-hmx2 ZDB-PUB-100105-36; (balance) AB + MO2-hmx2 ZDB-PUB-100105-36; (balance) AB + MO1-hmx2 ZDB-PUB-100105-36; 1 more
- strn3: (decreased amount) strn3<pc45/pc45> (TU) ZDB-PUB-220624-17
- rrm2: (bent) rrm2<hi688Tg> ZDB-PUB-060503-2; (shape) rrm2<hi688Tg> ZDB-PUB-060503-2; (curved dorsal) rrm2<hi688Tg/hi688Tg> ZDB-PUB-020521-9; 1 more
- ptk2ab (protein tyrosine kinase 2ab): (decreased amount) WT + MO6-ptk2ab ZDB-PUB-200226-12; (axis decreased length) WT + MO6-ptk2ab ZDB-PUB-200226-12
- scn8ab: (decreased length) scn8ab<pd291/+>; scn8ab<pd298/+> ZDB-PUB-220723-8; (dead) scn8ab<pd298/pd298> ZDB-PUB-220723-8; (decreased size) scn8ab<pd291/+>; scn8ab<pd298/+> ZDB-PUB-220723-8; 1 more
- nomo: (decreased amount) nomo<zf3106/zf3106> ZDB-PUB-181213-5; (decreased amount) nomo<zf3952/zf3952> ZDB-PUB-240123-5
- osgep: (dead) osgep<cl602/cl602> ZDB-PUB-180119-6; (decreased life span) osgep<cl600/cl600> ZDB-PUB-170815-7
- snw1: (viability) snw1<hi296bTg/hi296bTg> ZDB-PUB-040708-1; (wholly dorsalized) WT + MO1-snw1 ZDB-PUB-110317-8
- tsen54: (dead) tsen54<hu5985/hu5985> (AB/TL) ZDB-PUB-110131-36; (viability) tsen54<hu5985/hu5985> (AB/TL) ZDB-PUB-110131-36; (viability) tsen54<hu5985/+> (AB/TL) ZDB-PUB-110131-36
- unm_tft56: (dead) unm_tft56<tft56/tft56> (AB) ZDB-PUB-110119-23
- rspo3: (curved) WT + MO1-rspo3 ZDB-PUB-140612-1; (adipose tissue increased amount) rspo3<sa14295/sa14295> ZDB-PUB-200606-6; (curved) WT + MO2-rspo3 ZDB-PUB-140612-1; 2 more
- akt2: (dead) WT + MO1-akt2 ZDB-PUB-100408-8; (increased amount) akt2<ihb504/ihb504> ZDB-PUB-170131-5; (decreased amount) akt2<ihb504/ihb504> ZDB-PUB-170131-5; 5 more
- atp7a: (increased amount) atp7a<hza4/hza4> ZDB-PUB-200403-64; (decreased amount) WT + MO1-atp7a ZDB-PUB-101222-43; (morphology) atp7a<vu69/vu69> ZDB-PUB-080311-2; 3 more
- vps37a: (decreased mobility) AB/TL + MO2-vps37a ZDB-PUB-120702-36
- las1l: (decreased life span) WT + MO2-las1l ZDB-PUB-140513-315; (decreased life span) WT + MO1-las1l ZDB-PUB-140513-315; (apoptotic process increased process quality) WT + MO2-las1l ZDB-PUB-140513-315
- bmp7b: (decreased amount) bmp7b<zf3599/zf3599> ZDB-PUB-220405-18; (increased amount) bmp7b<zf3599/zf3599> ZDB-PUB-220405-18; (decreased weight) bmp7b<zf3599/zf3599> ZDB-PUB-220405-18; 2 more
- cog4 (component of oligomeric golgi complex 4): (decreased length) cog4<b1311/+>; cog4<b1312/+> ZDB-PUB-190515-5; (glycosphingolipid decreased amount) cog4<b1312/b1312> ZDB-PUB-190515-5; (glycosphingolipid decreased amount) cog4<b1311/b1311> ZDB-PUB-190515-5
- inka1b: (decreased amount) inka1b<zf3709/zf3709> (TU) ZDB-PUB-220712-4
- sema3aa: (increased weight) WIK + CRISPR1-sema3aa + CRISPR2-sema3aa ZDB-PUB-190122-2
- dio2 (iodothyronine deiodinase 2): (decreased female fertility) dio2<lv2/lv2> ZDB-PUB-160902-11; (decreased mobility) dio2<lv1/lv1> ZDB-PUB-160902-11; (decreased male fertility) dio2<lv2/lv2> ZDB-PUB-160902-11; 12 more
- panx1a: (decreased amount) panx1a<yku1/yku1> ZDB-PUB-200615-5; (increased amount) panx1a<yku1/yku1> ZDB-PUB-200615-5; (ATP decreased amount) panx1a<yku1/yku1> ZDB-PUB-220520-2
- taf5l: (absent) taf5l<stl851/stl851> ZDB-PUB-231002-109
- npc2.1: (myelination decreased process quality) npc2.1<waw302/waw302> (TL) ZDB-PUB-210515-9; (decreased amount) npc2.1<waw302/waw302> (TL) ZDB-PUB-210515-9; (decreased weight) npc2.1<waw302/waw302> (TL) ZDB-PUB-210515-9; 4 more
- csf3r: (decreased life span) i114Tg + MO1-csf3r ZDB-PUB-160708-1
- ranbp2: (increased amount) TU + MO1-ranbp2 ZDB-PUB-190606-3; (decreased amount) TU + MO1-ranbp2 ZDB-PUB-190606-3
- pcdh15b: (lethal (sensu genetics)) pcdh15b<uot15/uot15> ZDB-PUB-211022-44; (lethal (sensu genetics)) pcdh15b<uot14/uot14> ZDB-PUB-211022-44
- unm_tc280d: (shape) unm_tc280d<tc280d> ZDB-PUB-060503-2
- unm_tft93: (decreased pigmentation) unm_tft93<tft93/tft93> (AB) ZDB-PUB-110119-23; (dead) unm_tft93<tft93/tft93> (AB) ZDB-PUB-110119-23; (lacks parts or has fewer parts of type nucleate erythrocyte) unm_tft93<tft93/tft93> (AB) ZDB-PUB-110119-23
- srpk3: (increased amount) srpk3<sa18907/sa18907> ZDB-PUB-240303-1
- spry4: (wholly dorsalized) sd2Tg; y1Tg + MO1-spry4 + MO2-spry4 ZDB-PUB-050818-2
- ptpn11a: (decreased length) ptpn11a<hu3459/hu3459> (TL) ZDB-PUB-140513-138; (decreased amount) WT + MO4-ptpn11a ZDB-PUB-200802-4; (decreased length) WT + MO1-ptpn11a ZDB-PUB-140529-6
- map3k3: (dead) s843Tg + MO3-map3k3 ZDB-PUB-210319-6
- dhps (deoxyhypusine synthase): (decreased amount) AB + MO2-dhps ZDB-PUB-240929-11; (decreased amount) AB + MO3-dhps ZDB-PUB-240929-11; (decreased amount) jh1Tg + MO1-dhps ZDB-PUB-250121-24; 5 more
- eaf2: (decreased length) AB + MO1-eaf2 ZDB-PUB-090424-17
- slc20a1a: (decreased life span) AB/TL + MO1-slc20a1a ZDB-PUB-200828-26
- anc: (shape) anc<cm1> ZDB-PUB-060503-2
- kdm6al: (anterior-posterior axis decreased length) WT + MO1-kdm6al ZDB-PUB-070920-10; (anterior-posterior axis decreased length) WT + MO2-kdm6al ZDB-PUB-070920-10; (posterior region truncated) AB/TL + MO2-kdm6al + MO3-kdm6al ZDB-PUB-150515-6; 1 more
- copb1 (coat protein complex I subunit beta 1): (lethal (sensu genetics)) copb1<tc229/tc229> ZDB-PUB-060503-2; (decreased length) WT + MO1-copb1 ZDB-PUB-041008-8; (decreased length) copb1<te239/te239> ZDB-PUB-970210-13; 34 more
- ptpmt1: (decreased life span) ptpmt1<f16/f16> ZDB-PUB-150211-28
- eng: (decreased amount) WT + MO1-eng ZDB-PUB-190509-3; (increased amount) eng<ump11/ump11> (AB) ZDB-PUB-230602-39; (viability) eng<ump11/ump11>; ko05Tg; la116Tg (AB) ZDB-PUB-230602-39; 3 more
- kif3b: (decreased amount) kif3b<jj203/jj203> ZDB-PUB-170901-13; (curved) AB/TU + MO2-kif3b ZDB-PUB-090424-25; (lethal (sensu genetics)) AB/TU + MO1-kif3b ZDB-PUB-090424-25; 2 more
- fhl1b: (decreased mobility) WT + MO1-fhl1b ZDB-PUB-150414-8; (increased amount) WT + MO3-fhl1b ZDB-PUB-170427-4
- aqp11: (curved ventral) WT + MO4-aqp11 ZDB-PUB-101209-3
- csf1ra (colony stimulating factor 1 receptor, a): (desaturated yellow) csf1ra<tm236b/+> ZDB-PUB-970210-33; (lacks all parts of type xanthophore) csf1ra<tm236b/tm236b> ZDB-PUB-130710-127; (has fewer parts of type melanocyte) csf1ra<tq211/tq211> ZDB-PUB-970108-4; 21 more
- unm_m695: (shape) unm_m695<m695> (AB) ZDB-PUB-060503-2
- wat: (decreased length) wat<tm303a> ZDB-PUB-060503-2; (decreased length) wat<tm303a/tm303a> ZDB-PUB-970210-9
- cdc14aa: (increased curvature) AB + MO1-cdc14aa ZDB-PUB-121012-4; (curved ventral) AB + MO1-cdc14aa ZDB-PUB-121012-4; (increased curvature) AB + MO2-cdc14aa ZDB-PUB-121012-4; 1 more
- slc2a3a: (decreased size) WT + MO3-slc2a3a ZDB-PUB-200513-11; (apoptotic process increased occurrence) WT + MO3-slc2a3a ZDB-PUB-200513-11
- bms1: (decreased amount) bms1<sq163/sq163> ZDB-PUB-160731-2
- grin1a: (decreased length) grin1a<sbu90/sbu90> ZDB-PUB-200422-22
- pola2: (morphology) pola2<pd311/pd311> ZDB-PUB-191202-1
- cox17: (decreased amount) cox17<hza2/hza2> (AB) ZDB-PUB-191031-4; (decreased amount) cox17<hza3/hza3> ZDB-PUB-191212-28; (decreased amount) cox17<hza3/hza3> (AB) ZDB-PUB-191031-4; 3 more
- ldlra: (triglyceride increased amount) ldlra<sd52/sd52> ZDB-PUB-171204-26; (decreased amount) ldlra<sd52/sd52> ZDB-PUB-171204-26; (increased amount) ldlra<sd52/sd52> ZDB-PUB-171204-26; 2 more
- acp1: (decreased life span) WT + MO1-acp1 ZDB-PUB-161207-4; (decreased length) WT + MO1-acp1 ZDB-PUB-161207-4
- elavl1a (ELAV like RNA binding protein 1a): (decreased amount) WT + MO1-elavl1a ZDB-PUB-191102-1; (decreased amount) it416bTg + MO1-elavl1a ZDB-PUB-191102-1
- alx1: (decreased amount) alx1<uw2016/uw2016> (NHGRI-1) ZDB-PUB-201002-21; (increased amount) alx1<uw2016/uw2016> (NHGRI-1) ZDB-PUB-201002-21
- hup: (uncoordinated) hup<m438/m438> (AB) ZDB-PUB-970210-10; (uncoordinated) hup<m420/m420> (AB) ZDB-PUB-970210-10; (uncoordinated) hup<m568/m568> (AB) ZDB-PUB-970210-10
- inf2: (viability) WT + MO1-inf2 ZDB-PUB-150619-3; (decreased life span) AB + MO2-inf2 ZDB-PUB-170214-186; (wholly dorsalized) WT + MO1-inf2 ZDB-PUB-150619-3
- ptbp1a: (wholly ventralized) ptbp1a<p50ada> (AB/TU) ZDB-PUB-060503-2; (wholly ventralized) ptbp1a<p50ada> ZDB-PUB-090814-10
- cp (ceruloplasmin): (anterior-posterior axis curved) AB + MO1-cp ZDB-PUB-140821-3
- marcksa: (curved) WT + MO2-marcksa ZDB-PUB-110803-56; (dead) WT + MO2-marcksa ZDB-PUB-110803-56; (dead) WT + MO1-marcksa ZDB-PUB-110803-56; 1 more
- appb: (decreased length) appb<zf3355/zf3355> (AB) ZDB-PUB-200625-3; (increased amount) appb<zf3355/zf3355> (AB) ZDB-PUB-200625-3; (decreased length) AB + MO2-appb ZDB-PUB-130722-16; 6 more
- rack1: (curved ventral) WT + MO1-rack1 + MO2-rack1 ZDB-PUB-090429-4; (decreased length) WT + MO3-rack1 ZDB-PUB-110131-13
- cul4a: (decreased amount) WT + MO2-cul4a ZDB-PUB-190519-3
- unm_dtbv27: (bent) unm_dtbv27<dtbv27> (TU) ZDB-PUB-060503-2
- desma: (increased amount) desma<kg97/kg97> (AB) ZDB-PUB-210407-73; (decreased amount) desma<sa5/sa5> ZDB-PUB-170214-172; (decreased mobility) WT + MO2-desma ZDB-PUB-150414-8; 1 more
- cyp19a1b: (estradiol decreased amount) y1Tg + MO3-cyp19a1b ZDB-PUB-160917-8; (decreased length) y1Tg + MO3-cyp19a1b ZDB-PUB-160917-8; (decreased life span) y1Tg + MO3-cyp19a1b ZDB-PUB-160917-8
- atxn7: (dead) AB + MO1-atxn7 ZDB-PUB-121220-1; (dead) AB + MO2-atxn7 ZDB-PUB-121220-1; (decreased length) AB + MO1-atxn7 ZDB-PUB-181118-11; 2 more
- pkd1b: (increased amount) pkd1b<zf1070/zf1070> ZDB-PUB-161224-10
- crocc2 (ciliary rootlet coiled-coil, rootletin family member 2): (anterior-posterior axis curved) AB + MO1-crocc2 ZDB-PUB-140821-3
- linc.setd1ba: (increased amount) linc.setd1ba<a174/a174> (AB/TL) ZDB-PUB-190109-13
- psmd7: (decreased size) AB + MO1-psmd7 ZDB-PUB-100105-30
- exosc9 (exosome component 9): (decreased amount) exosc9<cu202/cu202> ZDB-PUB-200613-4; (malformed) WT + CRISPR2-exosc9 ZDB-PUB-180508-10; (malformed) WT + MO1-exosc9 ZDB-PUB-180508-10
- gprc5ba: (lacks all parts of type thoracic duct) s896Tg; y1Tg + MO1-gprc5ba ZDB-PUB-220530-17
- slc39a5 (solute carrier family 39 member 5): (zinc atom increased amount) slc39a5<zju30/zju30> ZDB-PUB-201022-4; (zinc atom increased amount) WT + MO1-slc39a5 ZDB-PUB-201022-4
- fzd7a: (decreased amount) WT + MO2-fzd7a ZDB-PUB-130710-93
- mpv17: (decreased amount) mpv17<cig10b/cig10b> ZDB-PUB-210922-6; (decreased weight) mpv17<cig10b/cig10b> ZDB-PUB-210922-6; (ATP decreased amount) mpv17<cig10b/cig10b> ZDB-PUB-210922-6; 10 more
- cyp21a2: (21-deoxycortisol present) cyp21a2<uob2122/uob2122> ZDB-PUB-170923-1; (cortisol decreased amount) cyp21a2<uob2122/uob2122> ZDB-PUB-170923-1; (17alpha-hydroxyprogesterone present) cyp21a2<uob2122/uob2122> ZDB-PUB-170923-1; 2 more
- btk: (anterior region truncated) WT + MO2-btk ZDB-PUB-090602-1; (wholly dorsalized) WT + MO2-btk ZDB-PUB-090602-1; (wholly dorsalized) WT + MO1-btk ZDB-PUB-090602-1; 1 more
- unm_tk258b: (shape) unm_tk258b<tk258b> (TU) ZDB-PUB-060503-2
- unm_sj44: (decreased life span) unm_sj44<sj44/sj44>; sj1Tg; y1Tg ZDB-PUB-170404-17
- mastl: (decreased amount) mastl<kt441b/kt441b> ZDB-PUB-240327-10; (increased amount) mastl<kt441b/kt441b> ZDB-PUB-240327-10
- adamts9: (viability) adamts9<ecu9/+> (TU) ZDB-PUB-190406-18; (viability) adamts9<ecu9/ecu9> (TU) ZDB-PUB-190406-18; (curved ventral) AB + MO2-adamts9 ZDB-PUB-190105-9; 3 more
- ift46: (has extra parts of type post-vent region) AB/TU + MO1-ift46 ZDB-PUB-070907-7; (wholly dorsalized) WT + MO1-ift46 ZDB-PUB-070907-7; (ovate) WT + MO1-ift46 ZDB-PUB-070907-7; 1 more
- nfia: (dead) nfia<sa16768/sa16768> ZDB-PUB-220113-6; (decreased life span) nfia<sa16768/sa16768> ZDB-PUB-220113-6; (decreased length) nfia<sa16768/sa16768> ZDB-PUB-220113-6
- elmo3: (ADP decreased amount) elmo3<zf3697/zf3697>; y1Tg ZDB-PUB-220726-21; (ATP decreased amount) elmo3<zf3697/zf3697>; y1Tg ZDB-PUB-220726-21; (viability) elmo3<zf3697/zf3697>; y1Tg ZDB-PUB-220726-21; 1 more
- cc2d2a: (dead) cc2d2a<uab16/uab16> (AB) ZDB-PUB-221220-6; (decreased amount) cc2d2a<w38/w38> (AB) ZDB-PUB-081029-16; (lethal (sensu genetics)) cc2d2a<w38/w38> (AB) ZDB-PUB-080506-9
- si:dkey-92j12.5: (decreased length) AB + CRISPR1-si:dkey-92j12.5 + CRISPR2-si:dkey-92j12.5 + CRISPR3-si:dkey-92j12.5 + CRISPR4-si:dkey-92j12.5 ZDB-PUB-221127-4
- cep162: (anterior-posterior axis morphology) AB + MO1-cep162 + MO4-tp53 ZDB-PUB-170525-4
- edar: (lacks all parts of type fin) edar<te370f> ZDB-PUB-970108-4; (lacks all parts of type fin) edar<dt1248/dt1248> (TL) ZDB-PUB-081008-12; (lacks all parts of type fin) edar<te370f/te370f> (TU) ZDB-PUB-081008-12
- serpinc1: (decreased life span) serpinc1<zf548/zf548> ZDB-PUB-140507-1
- cdh4: (decreased length) WT + MO1-cdh4 ZDB-PUB-050603-2; (decreased length) WT + MO2-cdh4 ZDB-PUB-050603-2
- wwtr1: (increased amount) WT + MO1-wwtr1 ZDB-PUB-151021-16; (decreased amount) WT + MO1-wwtr1 ZDB-PUB-151021-16; (absent) wwtr1<swu46/swu46> (AB/TU) ZDB-PUB-190105-6; 2 more
- lpar6a (lysophosphatidic acid receptor 6a): (curved ventral) WT + MO1-lpar6a + MO2-lpar6a ZDB-PUB-090429-4
- plcg1 (phospholipase C, gamma 1): (bent) plcg1<hi2335Tg> ZDB-PUB-060503-2; (edematous) plcg1<hi2335Tg/hi2335Tg> ZDB-PUB-040708-1; (bent) plcg1<hi3479Tg> ZDB-PUB-060503-2
- sirt1: (increased amount) sirt1<yu28/yu28> (AB) ZDB-PUB-190808-4; (decreased life span) sirt1<yu28/yu28> (AB) ZDB-PUB-190808-4; (absent) sirt1<yu28/yu28> (AB) ZDB-PUB-190808-4
- rag1: (decreased amount) rag1<t26683/t26683> ZDB-PUB-170301-5; (increased amount) rag1<t26683/t26683> ZDB-PUB-170301-5; (increased amount) rag1<t26683/t26683> ZDB-PUB-190729-5; 6 more
- dnaaf4: (anterior-posterior axis curved ventral) AB + MO2-dnaaf4 ZDB-PUB-130607-13; (anterior-posterior axis curved ventral) AB + MO1-dnaaf4 ZDB-PUB-130607-13
- dnm2b: (anterior-posterior axis decreased thickness) AB + MO1-dnm2b ZDB-PUB-130308-23; (decreased length) AB + MO1-dnm2b ZDB-PUB-170214-186; (decreased life span) AB + MO1-dnm2b ZDB-PUB-170214-186
- eys: (decreased amount) eys<hzu4/hzu4> ZDB-PUB-170406-5
- msmo1: (decreased length) msmo1<nu7/nu7> ZDB-PUB-200521-6; (cholesterol decreased amount) msmo1<nu81/nu81> ZDB-PUB-200521-6; (dead) msmo1<nu81/nu81> ZDB-PUB-200521-6; 2 more
- ino80: (decreased length) ino80<kh36/kh36> ZDB-PUB-210815-5
- arl15b: (magnesium(2+) decreased amount) TL + MO1-arl15b ZDB-PUB-171103-12; (magnesium(2+) decreased amount) TL + MO2-arl15b ZDB-PUB-171103-12
- lrmda: (decreased pigmentation) WT + MO2-lrmda + MO4-tp53 ZDB-PUB-130222-12
- pdgfrb: (decreased amount) pdgfrb<um148/+>; y1Tg ZDB-PUB-141224-21; (absent) pdgfrb<um148/um148>; y1Tg ZDB-PUB-141224-21
- impdh2: (decreased length) AB + MO1-impdh2 ZDB-PUB-150226-2
- cldn3c: (detection of mechanical stimulus involved in sensory perception of sound decreased process quality) AB + MO4-cldn3c ZDB-PUB-210529-6; (swimming behavior decreased process quality) AB + MO4-cldn3c ZDB-PUB-210529-6; (increased curvature) TU + MO1-cldn3c ZDB-PUB-191231-30
- tmem33: (decreased amount) sh512Tg + CRISPR1-tmem33 + CRISPR2-tmem33 ZDB-PUB-190215-8
- hsp90aa1.1: (immobile) hsp90aa1.1<tu44c/tu44c> ZDB-PUB-970210-34; (immobile) hsp90aa1.1<tm201/tm201> ZDB-PUB-970210-34; (lethal (sensu genetics)) hsp90aa1.1<tm201/tm201> ZDB-PUB-060503-2; 6 more
- drd2l: (decreased length) WT + MO1-drd2l ZDB-PUB-051214-22
- fgf24 (fibroblast growth factor 24): (lacks all parts of type pectoral fin) fgf24<t22030/t22030> ZDB-PUB-170906-1; (lacks all parts of type pectoral fin) fgf24<uc47/uc47> (AB) ZDB-PUB-170906-1
- rab36: (anterior-posterior axis increased curvature) AB/TL + MO1-rab36 ZDB-PUB-190517-5
- unm_tz262b: (shape) unm_tz262b<tz262b> ZDB-PUB-060503-2
- npm2b: (decreased amount) AB + MO1-npm2b ZDB-PUB-140712-17; (dead) AB + MO1-npm2b ZDB-PUB-140712-17
- unm_tc246c: (viability) unm_tc246c<tc246c/tc246c> ZDB-PUB-970210-34; (decreased mobility) unm_tc246c<tc246c/tc246c> ZDB-PUB-970210-34
- sit: (quality) sit<m745> (AB) ZDB-PUB-060503-2
- prmt5: (decreased amount) prmt5<zf3624/zf3624> ZDB-PUB-210622-52; (decreased amount) WT + MO1-prmt5 ZDB-PUB-210622-52; (decreased length) WT + MO1-prmt5 ZDB-PUB-111027-57; 1 more
- camk1da (calcium/calmodulin dependent protein kinase IDa): (morphology) WT + MO1-camk1da ZDB-PUB-131112-5; (increased amount) jh1Tg; jh2Tg + MO2-camk1da ZDB-PUB-160311-1
- sf3b4: (decreased amount) sf3b4<hi1159Tg/hi1159Tg> ZDB-PUB-240205-5; (increased amount) sf3b4<hi1159Tg/hi1159Tg> ZDB-PUB-240205-5; (decreased amount) sf3b4<hi1159Tg/hi1159Tg> ZDB-PUB-240321-6; 6 more
- unm_tn14: (viability) unm_tn14<tn14/tn14> ZDB-PUB-970210-33
- marchf5 (membrane-associated ring finger (C3HC4) 5): (anterior-posterior axis decreased length) WT + MO1-marchf5 ZDB-PUB-200108-24; (dorsal region decreased distribution) WT + MO1-marchf5 ZDB-PUB-200108-24; (ventral region increased distribution) WT + MO1-marchf5 ZDB-PUB-200108-24; 2 more
- los: (viability) los<ty85b/ty85b> ZDB-PUB-970210-32; (lethal (sensu genetics)) los<ty85b/ty85b> ZDB-PUB-060503-2
- dre-mir-731: (increased amount) WT + MO1-dre-mir-731 ZDB-PUB-181127-30; (decreased amount) AB + MO1-dre-mir-731 ZDB-PUB-200403-150; (increased amount) AB + MO1-dre-mir-731 ZDB-PUB-200403-150; 3 more
- wipi1: (morphology) TU + MO1-wipi1 ZDB-PUB-191219-7
- snt: (viability) snt<tg226c/tg226c> ZDB-PUB-970210-11; (lethal (sensu genetics)) snt<tg226c/tg226c> ZDB-PUB-060503-2
- vps41: (decreased length) WT + CRISPR1-vps41 ZDB-PUB-210326-10
- lama5: (lethal (sensu genetics)) lama5<m538/m538> (AB) ZDB-PUB-071009-13
- arglu1b: (anterior-posterior axis increased curvature) WT + MO1-arglu1b + MO4-tp53 ZDB-PUB-190131-4; (decreased life span) WT + MO1-arglu1b + MO4-tp53 ZDB-PUB-190131-4
- nsd1b: (cell increased amount) is7Tg + MO1-nsd1b (AB) ZDB-PUB-220401-9; (cell increased distribution) is7Tg + MO1-nsd1b (AB) ZDB-PUB-220401-9
- elovl6 (ELOVL fatty acid elongase 6): (lipid increased amount) elovl6<zf3197/zf3197> (AB) ZDB-PUB-200426-4; (fatty acid composition) elovl6<zf3197/zf3197> (AB) ZDB-PUB-200426-4
- hsd3b2: (elongated) WT + MO1-hsd3b2 ZDB-PUB-150515-1
- hat: (viability) hat<te313/te313> ZDB-PUB-970210-34; (lethal (sensu genetics)) hat<te313/te313> ZDB-PUB-060503-2; (edematous) hat<te313/te313> ZDB-PUB-970210-34; 1 more
- kcnj10a: (movement behavioral quality) TL + MO2-kcnj10a ZDB-PUB-140101-32; (increased contractility) TL + MO2-kcnj10a ZDB-PUB-140101-32; (increased contractility) TL + MO1-kcnj10a ZDB-PUB-140101-32; 2 more
- brip1: (decreased male fertility) brip1<hg56/hg56> ZDB-PUB-181213-8
- gpc4: (decreased length) gpc4<m818/m818> ZDB-PUB-090716-22; (has extra parts of type post-vent region) gpc4<fr6/fr6> ZDB-PUB-110603-16; (morphology) WT + MO1-gpc4 ZDB-PUB-140904-5; 14 more
- rnf2: (dead) rnf2<ihb808/ihb808> (AB) ZDB-PUB-211116-10; (absent) rnf2<ihb808/ihb808> (AB) ZDB-PUB-211116-10; (absent) rnf2<ihb806/ihb806> (AB) ZDB-PUB-211116-10; 1 more
- otop1: (balance) otop1<tm317d/tm317d> ZDB-PUB-970210-20; (circling) otop1<tm317d/tm317d> ZDB-PUB-970210-34; (viability) otop1<tm317d/tm317d> ZDB-PUB-970210-20; 3 more
- vic: (shape) vic<tg211c/tg211c> ZDB-PUB-060503-2; (shape) vic<tg211c/tg211c> ZDB-PUB-970210-11; (viability) vic<tg211c/tg211c> ZDB-PUB-970210-11; 1 more
- tubgcp3: (decreased amount) tubgcp3<zf3126/zf3126> ZDB-PUB-190611-5
- appa: (decreased size) AB + MO2-appa ZDB-PUB-121220-23; (decreased length) appa<ua5005/ua5005> (AB) ZDB-PUB-200403-50; (morphology) AB + MO2-appa ZDB-PUB-200403-50
- mstnb: (increased length) mstnb<cig3/cig3> ZDB-PUB-171128-12; (increased weight) mstnb<zf1027/zf1027> ZDB-PUB-160728-11; (increased weight) mstnb<cig3/cig3> ZDB-PUB-171128-12; 2 more
- nde1: (decreased amount) nde1<zf3784/zf3784> (TU) ZDB-PUB-220305-9; (increased amount) nde1<zf3784/zf3784> (TU) ZDB-PUB-220305-9
- ctps1b: (decreased life span) AB + MO1-ctps1b ZDB-PUB-180923-1
- pi4kaa: (decreased length) WT + MO1-pi4kaa ZDB-PUB-091120-17; (increased amount) AB + MO1-pi4kaa ZDB-PUB-190529-11; (hemoglobin decreased amount) AB + MO1-pi4kaa ZDB-PUB-190529-11
- rbm22: (viability) rbm22<hi2667Tg/hi2667Tg> ZDB-PUB-040708-1
- igf2a (insulin like growth factor 2a): (wholly ventralized) AB + MO1-igf2a ZDB-PUB-090921-16; (decreased length) AB + MO1-igf2a ZDB-PUB-090921-16; (curved ventral) AB/TU + MO1-igf2a ZDB-PUB-090518-24
- stag1a: (decreased amount) stag1a<nz204/nz204> (WIK) ZDB-PUB-201229-41; (increased amount) stag1a<nz204/nz204> (WIK) ZDB-PUB-201229-41
- foxo4: (decreased amount) foxo4<zf3835/zf3835> ZDB-PUB-230528-54; (oxygen metabolic process decreased process quality) foxo4<zf3835/zf3835> ZDB-PUB-230528-54
- epha2b: (decreased length) WT + MO1-epha2b ZDB-PUB-210307-20
- quh: (lethal (sensu genetics)) quh<tq268/tq268> ZDB-PUB-060503-2; (viability) quh<tq268/tq268> ZDB-PUB-970210-25
- znf219: (anterior-posterior axis curved) WT + MO1-znf219 + MO3-tp53 ZDB-PUB-131121-14; (anterior-posterior axis curved) WT + MO1-znf219 ZDB-PUB-131121-14; (anterior-posterior axis curved) WT + MO2-znf219 ZDB-PUB-131121-14
- fut7 (fucosyltransferase 7 (alpha (1,3) fucosyltransferase)): (decreased amount) AB + MO2-fut7 ZDB-PUB-241218-21
- ndrg4: (decreased amount) WT + MO2-ndrg4 ZDB-PUB-161203-13; (decreased width) WT + MO2-ndrg4 ZDB-PUB-161203-13; (decreased width) WT + CRISPR1-ndrg4 ZDB-PUB-161203-13; 2 more
- kcnj10b: (decreased size) TL + MO1-kcnj10b ZDB-PUB-130402-14
- desmb (desmin b): (decreased amount) desmb<kg156/kg156> (AB) ZDB-PUB-210407-73; (decreased mobility) WT + MO3-desmb ZDB-PUB-150414-8
- bag3: (absent) bag3<ulm104/ulm104> ZDB-PUB-201103-18; (increased amount) bag3<ulm104/ulm104> ZDB-PUB-201103-18; (decreased mobility) WT + MO2-bag3 ZDB-PUB-150414-8; 3 more
- scn4aa: (decreased length) WT + MO1-scn4aa ZDB-PUB-140728-23; (morphology) WT + MO1-scn4aa ZDB-PUB-140728-23
- polg2: (locomotory behavior decreased occurrence) polg2<ia304/ia304> ZDB-PUB-240421-1; (mitochondrial chromosome decreased amount) polg2<ia304/ia304> ZDB-PUB-240421-1; (increased amount) polg2<ia304/ia304> ZDB-PUB-240421-1; 6 more
- adamts13: (absent) adamts13<ku4/ku4> ZDB-PUB-191123-4
- fh (fumarate hydratase): (morphology) WT + CRISPR1-fh ZDB-PUB-130211-4; (morphology) WT + CRISPR2-fh ZDB-PUB-130211-4; (dead) WT + CRISPR2-fh ZDB-PUB-130211-4
- nf2b: (bent) nf2b<hi3332Tg> ZDB-PUB-060503-2; (shape) nf2b<hi3332Tg> ZDB-PUB-060503-2
- ahsa1b: (decreased amount) ahsa1b<mb26/mb26> ZDB-PUB-220714-11; (decreased amount) ahsa1b<mb25/mb25> ZDB-PUB-220714-11
- mir-ntu1: (decreased amount) WT + MO1-mir-ntu1 ZDB-PUB-190119-2; (increased amount) WT + MO1-mir-ntu1 ZDB-PUB-190119-2
- mpst: (hydrogen sulfide decreased amount) mpst<aa102/aa102> ZDB-PUB-200225-2
- unm_m758: (shape) unm_m758<m758> (AB) ZDB-PUB-060503-2
- trpm7: (decreased amount) trpm7<agu75/agu75> ZDB-PUB-240707-12; (movement behavioral quality) WT + MO2-trpm7 ZDB-PUB-110816-7; (movement behavioral quality) trpm7<mi174/mi174> ZDB-PUB-110816-7; 5 more
- ccndbp1: (decreased amount) RW + MO1-ccndbp1 ZDB-PUB-150625-3
- fer1l6: (increased amount) WT + MO1-fer1l6 ZDB-PUB-181206-11; (decreased size) fer1l6<sa16199/sa16199> ZDB-PUB-181206-11; (decreased amount) fer1l6<sa16199/sa16199> ZDB-PUB-181206-11; 2 more
- ccdc40 (coiled-coil domain 40 molecular ruler complex subunit): (lethal (sensu genetics)) ccdc40<tm138a/tm138a> ZDB-PUB-060503-2; (lethal (sensu genetics)) ccdc40<tl215/tl215> ZDB-PUB-060503-2; (shape) ccdc40<tl215/tl215> ZDB-PUB-060503-2; 18 more
- tcn2 (transcobalamin II): (brood viability) tcn2<zf3057/zf3057> (AB/TU) ZDB-PUB-210705-6; (methylmalonic acid increased amount) tcn2<zf3057/zf3057> (AB/TU) ZDB-PUB-210705-6; (decreased life span) tcn2<zf3057/zf3057> (AB/TU) ZDB-PUB-210705-6; 2 more

Phenotype: whole organism
Anatomical structure that is an individual member of Danio rerio.
Identifier: ZFA:0001094
Synonyms: multi-cellular organism
Parent terms: is a anatomical structure
Child terms with annotated genes: male organism (192); female organism (191); compound organ (5034); embryonic structure (906); organism subdivision (4720); anatomical system (6111); portion of organism substance (709); cell (3146)
